Organism: Homo sapiens
Source: Enrichr library ARCHS4 TFs Coexp
Set type: genes whose expression correlates most with the named gene across public RNA-seq samples
Resource: http://amp.pharm.mssm.edu/archs4

Genes (299):
ABCC5, AC005077.8, AC005281.1, AC074338.4, AC090094.1, AC129778.2, ACCS, ADCY10P1, ADIPOR2, AGAP12P, AIMP1P1, AL133244.1, AL354822.1, ALG11, ANKRD20A2P, ANKRD20A3P, ANKRD35, ANKRD36, ANKRD36B, ANKRD62, ANKRD62P1, APLF, ARID4A, ARID4B, ARMCX5,
ATP13A5, AUP1, BANF1P2, BAZ2B, BCLAF3, BICDL2, BLACE, BMS1P17, C4orf33, CATSPERB, CCDC142, CCDC152, CCDC158, CCNJL, CD163L1, CENPL, CIART, CIMIP5, CLK2, CNKSR1, CPLX4, CTB-60B18.10, CTB-95D12.1, CTD-2012J19.1, CTD-2301A4.3,
CTD-2542C24.2, CTD-3006G17.2, CTTNBP2NL, CYB5R1, DCAKD, DCST2, DEFB109A, DEFB122, DGKZ, DHRSX, DHX35, DMAC2L, DNAAF11, DOCK6, DUX4L37, EEA1, EHF, ERI3, ERV3-1, EXOC4, FAABTP, FABP5P3, FAM186B, FAM227A, FAM234A,
FAM238A, FAM86MP, FBXO25, FBXO31, FBXW10, FOXH1, FRG2, FRK, FRRS1, GBA2, GPHRA, GPR12, HHIPL2, HMGB1P16, HMGXB3, HNRNPA1P62, HOXB4, INSL6, INSR, INTS6L, IRX5, ITFG2, ITGA10, JRK, KB-1980E6.2,
KCNC4, KDM3B, KDM5A, KDM5B, KIAA1755, KIF16B, KLF8, KLK8, KRABD4, KRT18P5, KRT8P41, LHFPL5, LINC02210, LMNTD2, LOC440461, LRTOMT, LTK, LYARP1, LYSMD1, MAGEA9B, MAN1B1, MAP2K7, MAU2, MIA, MIER2,
MIGA1, MINDY1, MROH6, MRPL14, MRPL40P1, MRPL53, MRPL55, MTCYBP21, MXRA5Y, MZF1, NBPF10, NBPF14, NBPF19, NBPF6, NDUFB11, NOTO, NPIPB3, NPM1P30, NTN5, OFD1, OR2A20P, OR2A9P, OR6R2P, OR7E22P, ORMDL3,
OSBPL11, OSTCP1, OTUD4P1, OVCH2, PABPC1L, PATJ, PCDHA12, PCDHB1, PCDHB4, PCDHB6, PCDHB7, PCDHGA6, PDE6B, PEDS1, PHETA2, PIK3IP1, PLA2R1, PLEKHG3, PLEKHG6, PLXNA3, PMS2P10, PMS2P7, PNPO, PPP1R3E, PRKX,
PRODH, PRR5-ARHGAP8, PSORS1C1, RAD50, RASD2, RGL2, RNLS, ROCK2, ROPN1, RP1-145M24.1, RP1-308E4.1, RP11-1084A12.1, RP11-109N23.6, RP11-113C12.4, RP11-162G10.1, RP11-211G3.2, RP11-229M1.2, RP11-250H24.6, RP11-29H23.5, RP11-405L18.4, RP11-420L9.2, RP11-421K23.1, RP11-456N14.6, RP11-460E7.8, RP11-466F5.6,
RP11-472B18.1, RP11-478B9.2, RP11-726G1.1, RP11-75A9.3, RP11-83A24.1, RP11-889L3.4, RP11-93K22.1, RP13-128O4.3, RP13-585F24.1, RP3-406A7.5, RP4-612C19.1, RP4-635A23.4, RPS3AP3, RPS4XP5, SELENOO, SEPTIN6, SERBP1P3, SHB, SIGLEC16, SIRAL2, SLC11A2, SLC22A4, SLC24A3, SLC25A24P1, SLC25A5P1,
SLC36A3, SPDYE11, SPDYE8, SPDYE9, SPECC1L-ADORA2A, SPG11, SPIDR, SPMAP1, SPRING1, SSPOP, STAC2, STAG3L1, STAG3L2, STRC, STRCP1, STX16-NPEPL1, SUPT16HP1, TANGO2, TARBP1, TAS2R12P, TASP1, TCEA1P2, TCEANC, TDRD10, TEFM,
TGDS, THBS3, THEM4, THNSL2, TLCD2, TLL2, TMC3, TMEM106A, TMEM117, TMEM139, TMPRSS12, TMPRSS13, TPCN1, TPR, TPTEP1, TRAP1, TRAPPC12, TRPS1, TRPV6, TSACC, TSPAN16, TTC3P1, UAP1L1, UQCRC1, USP20,
USP40, USP50, VN1R42P, VTCN1, WBP2NL, WFDC12, XG, XKR5, XPO6P1, ZFP92, ZMYM5, ZNF182, ZNF346, ZNF37A, ZNF451, ZNF487, ZNF512B, ZNF630, ZNF665, ZNF708, ZNF835, ZNF887P, ZNG1F, ZSCAN29

Gene list: TBX19 human tf ARCHS4 coexpression
